Organism: Homo sapiens
Source: Gene Ontology annotations
Aspect: biological process
Further genes annotated only to more specific terms: 843
Evidence codes: IBA biological aspect of ancestor; IEA electronic annotation; NAS non-traceable author statement; TAS traceable author statement

Genes annotated directly (14):
- PNOC (prepronociceptin): involved in, TAS PMID:9521323
- ARR3 (arrestin 3): involved in, IBA
- ARRB1 (arrestin beta 1): involved in, IBA
- NXNL2 (nucleoredoxin like 2): involved in, IEA
- SCN10A (sodium voltage-gated channel alpha subunit 10): involved in, TAS PMID:9839820
- NTSR2 (neurotensin receptor 2): involved in, TAS PMID:8795617
- BBS4 (Bardet-Biedl syndrome 4): involved in, IEA
- OPRK1 (opioid receptor kappa 1): involved in, TAS PMID:7624359
- TTC8 (tetratricopeptide repeat domain 8): involved in, IEA
- OPRM1 (opioid receptor mu 1): involved in, NAS PMID:9689128
- ADORA2A (adenosine A2a receptor): involved in, TAS PMID:9262401
- SAG (S-antigen visual arrestin): involved in, IBA
- TRPV2 (transient receptor potential cation channel subfamily V member 2): involved in, TAS PMID:10201375
- OPRL1 (opioid related nociceptin receptor 1): involved in, TAS PMID:7566152

GO term: sensory perception
The series of events required for an organism to receive a sensory stimulus, convert it to a molecular signal, and recognize and characterize the signal. This is a neurological process.
Identifier: GO:0007600
Parent terms: is a nervous system process
Child terms with annotated genes: sensory perception of chemical stimulus (535); proprioception (1); sensory perception of pain (52); sensory processing (4); detection of stimulus involved in sensory perception (543); sensory perception of temperature stimulus (24); sensory perception of light stimulus (155); sensory perception of mechanical stimulus (137); equilibrioception (6); sensory perception of itch (9)
